FLUOROURACIL
Homo sapiens, DGIdb

Targets (118):
- FPGS (folylpolyglutamate synthase): NCI
- PIK3R2 (phosphoinositide-3-kinase regulatory subunit 2): PharmGKB
- KLC3 (kinesin light chain 3): PharmGKB
- BIRC5 (baculoviral IAP repeat containing 5): NCI
- CYP1B1 (cytochrome P450 family 1 subfamily B member 1): PharmGKB
- MSH6 (mutS homolog 6): JAX-CKB, PharmGKB
- KLC1 (kinesin light chain 1): PharmGKB
- MAP2K1 (mitogen-activated protein kinase kinase 1): JAX-CKB
- HMMR (hyaluronan mediated motility receptor): PharmGKB
- MECP2 (methyl-CpG binding protein 2): PharmGKB
- DPYD (dihydropyrimidine dehydrogenase): CIViC, FDA, NCI, TTD
- TYMP (thymidine phosphorylase): NCI
- SLC19A1 (solute carrier family 19 member 1): PharmGKB
- OSGEP (O-sialoglycoprotein endopeptidase): PharmGKB
- PTPRC (protein tyrosine phosphatase receptor type C): NCI
- PERP (p53 apoptosis effector related to PMP22): PharmGKB
- HSPA5 (heat shock protein family A (Hsp70) member 5): CIViC
- FGFR2 (fibroblast growth factor receptor 2): JAX-CKB
- TYMS (thymidylate synthetase): inhibitor; CIViC, ChEMBL, ClearityFoundationClinicalTrial, DTC
- DLG5 (discs large MAGUK scaffold protein 5): PharmGKB
- ABCC1 (ATP binding cassette subfamily C member 1 (ABCC1 blood group)): PharmGKB
- EGFR (epidermal growth factor receptor): PharmGKB
- COLEC10 (collectin subfamily member 10): PharmGKB
- INSR (insulin receptor): PharmGKB
- DTYMK (deoxythymidylate kinase): NCI
- OR10AE3P (olfactory receptor family 10 subfamily AE member 3 pseudogene): PharmGKB
- WNT5B (Wnt family member 5B): PharmGKB
- SCN1A (sodium voltage-gated channel alpha subunit 1): PharmGKB
- CDC25C (cell division cycle 25C): NCI
- FOXO1 (forkhead box O1): PharmGKB
- TWIST1 (twist family bHLH transcription factor 1): PharmGKB
- ABCG1 (ATP binding cassette subfamily G member 1): PharmGKB
- NLGN1 (neuroligin 1): PharmGKB
- RALBP1 (ralA binding protein 1): PharmGKB
- CYP2A6 (cytochrome P450 family 2 subfamily A member 6): PharmGKB
- NRAS (NRAS proto-oncogene, GTPase): JAX-CKB
- PPP2R5D (protein phosphatase 2 regulatory subunit B'delta): PharmGKB
- ITGAL (integrin subunit alpha L): NCI
- EXO1 (exonuclease 1): PharmGKB
- ABCC5 (ATP binding cassette subfamily C member 5): PharmGKB
- PDGFRB (platelet derived growth factor receptor beta): PharmGKB
- CDKN1A (cyclin dependent kinase inhibitor 1A): CIViC, NCI
- HBB (hemoglobin subunit beta): DTC
- IL6R (interleukin 6 receptor): NCI
- CYP2C19 (cytochrome P450 family 2 subfamily C member 19): PharmGKB
- GNL3 (G protein nucleolar 3): PharmGKB
- ATM (ATM serine/threonine kinase): JAX-CKB, PharmGKB
- TOP2A (DNA topoisomerase II alpha): PharmGKB
- BDNF (brain derived neurotrophic factor): NCI
- CYP19A1 (cytochrome P450 family 19 subfamily A member 1): PharmGKB
- REV3L (REV3 like, DNA directed polymerase zeta catalytic subunit): PharmGKB
- DKK1 (dickkopf Wnt signaling pathway inhibitor 1): CIViC
- IGF2BP2 (insulin like growth factor 2 mRNA binding protein 2): PharmGKB
- TPT1 (tumor protein, translationally-controlled 1): NCI
- CYP4X1 (cytochrome P450 family 4 subfamily X member 1): PharmGKB
- APEX1 (apurinic/apyrimidinic endodeoxyribonuclease 1): PharmGKB
- CXCL8 (C-X-C motif chemokine ligand 8): PharmGKB
- FAS (Fas cell surface death receptor): NCI
- NOS1 (nitric oxide synthase 1): PharmGKB
- AURKA (aurora kinase A): CIViC
- ABCC2 (ATP binding cassette subfamily C member 2): PharmGKB
- PARD3B (par-3 family cell polarity regulator beta): PharmGKB
- KEAP1 (kelch like ECH associated protein 1): JAX-CKB
- E2F1 (E2F transcription factor 1): NCI
- MUC2 (mucin 2, oligomeric mucus/gel-forming): NCI
- MUTYH (mutY DNA glycosylase): PharmGKB
- TSHB (thyroid stimulating hormone subunit beta): NCI
- MSH2 (mutS homolog 2): JAX-CKB
- SMAD4 (SMAD family member 4): CIViC
- MEGF11 (multiple EGF like domains 11): PharmGKB
- BRAF (B-Raf proto-oncogene, serine/threonine kinase): JAX-CKB
- UPB1 (beta-ureidopropionase 1): PharmGKB
- ABCB1 (ATP binding cassette subfamily B member 1): NCI
- IGFBP3 (insulin like growth factor binding protein 3): PharmGKB
- ERCC1 (ERCC excision repair 1, endonuclease non-catalytic subunit): NCI
- ALCAM (activated leukocyte cell adhesion molecule): CIViC
- FGFR4 (fibroblast growth factor receptor 4): PharmGKB
- SLC22A16 (solute carrier family 22 member 16): PharmGKB
- CHN2 (chimerin 2): PharmGKB
- RGS5 (regulator of G protein signaling 5): PharmGKB
- ATRX (ATRX chromatin remodeler): CIViC
- MLH1 (mutL homolog 1): JAX-CKB
- GCKR (glucokinase regulator): PharmGKB
- CCNK (cyclin K): PharmGKB
- CSPG4 (chondroitin sulfate proteoglycan 4): PharmGKB
- CYP2C8 (cytochrome P450 family 2 subfamily C member 8): PharmGKB
- CBR3 (carbonyl reductase 3): PharmGKB
- BAX (BCL2 associated X, apoptosis regulator): NCI
- MTHFR (methylenetetrahydrofolate reductase): CIViC
- ABCC4 (ATP binding cassette subfamily C member 4 (PEL blood group)): PharmGKB
- PMS2 (PMS1 homolog 2, mismatch repair system component): JAX-CKB
- IRS1 (insulin receptor substrate 1): PharmGKB
- CD274 (CD274 molecule): JAX-CKB
- GALNT14 (polypeptide N-acetylgalactosaminyltransferase 14): PharmGKB
- XRCC3 (X-ray repair cross complementing 3): PharmGKB
- TP53AIP1 (tumor protein p53 regulated apoptosis inducing protein 1): PharmGKB
- PIK3CA (phosphatidylinositol-4,5-bisphosphate 3-kinase catalytic subunit alpha): JAX-CKB
- KRAS (KRas proto-oncogene, GTPase): CIViC
- KCNQ1 (potassium voltage-gated channel subfamily Q member 1): PharmGKB
- IL2RA (interleukin 2 receptor subunit alpha): NCI
- SELE (selectin E): PharmGKB
- ALDH3A1 (aldehyde dehydrogenase 3 family member A1): PharmGKB
- CCND1 (cyclin D1): PharmGKB
- TYMSOS (TYMS opposite strand RNA): PharmGKB
- ENOSF1 (enolase superfamily member 1): PharmGKB
- CYP2E1 (cytochrome P450 family 2 subfamily E member 1): NCI
- NT5C1A (5'-nucleotidase, cytosolic IA): PharmGKB
- TMEM167A (transmembrane protein 167A): PharmGKB
- TP53 (tumor protein p53): DTC, JAX-CKB, PharmGKB
- CBR1 (carbonyl reductase 1): PharmGKB
- PSMB3P1 (proteasome subunit beta 3 pseudogene 1): PharmGKB
- GNAS (GNAS complex locus): CIViC
- CYP3A4 (cytochrome P450 family 3 subfamily A member 4): PharmGKB
- RBX1 (ring-box 1): PharmGKB
- MYB (MYB proto-oncogene, transcription factor): NCI
- IL11 (interleukin 11): NCI
- LGR5 (leucine rich repeat containing G protein-coupled receptor 5): CIViC, PharmGKB
- PTEN (phosphatase and tensin homolog): JAX-CKB, PharmGKB
